allergic asthma
Homo sapiens, Harmonizome dataset DISEASES Text-mining Gene-Disease Association Evidence Scores

An asthma that is characterized by symptoms that are triggered by an allergic reaction caused by inhaled allergens such as dust mite allergen, pet dander, pollen and mold. Allergic asthma is airway obstruction and inflammation that is partially reversible with medication. The disease has_symptom coughing, has_symptom wheezing, has_symptom shortness of breath or has_symptom rapid breathing, and has_symptom chest tightness. (Human Disease Ontology, DOID_9415)

Set type: disease
Association: gene-disease associations from automated text-mining of biomedical literature
Measurement: association by text-mining

Genes (363):
RNASE3, CD4, IL4, IL5, GATA3, IL13, TSLP, STAT6, MS4A2, CCL11, FOXP3, CCR3, ITK, TBX21, IL4R, CCL17, CD86, CSF2, TLR4, C5AR1, EPX, FCER2, PTGDS, CD276, ICAM1,
MUC5B, SCGB3A2, CCL22, TGFB1, TSPO, CCL13, FLNC, CCL24, CHIA, CD80, CTLA4, CRLF2, FCER1A, IL17RB, CD69, PDE4A, RNASE2, VCAM1, ITGAM, FLG, TNFSF4, NPSR1, TLR2, ITLN2, CD40,
CCL26, ADAM33, CCL2, TNF, PDCD1LG2, SLC5A8, IL10, CCL3, PTGDR, NGF, SYK, ORMDL3, NELFCD, SCGB1A1, PCLAF, IL16, IL33R, C3AR1, PTGDR2, ZFP30, TACR2, ITGA4, ADGRA1, CD79A, HRH1,
CCL5, PDC, CCR5, LELP1, RFNG, NIBAN1, SOCS3, IL1B, BATF, NOS2, NOD1, TLR9, SELL, CD1D, MED28, TBXA2R, IL18R1, CCL1, IL33, ARG1, TLR7, BDNF, CCR8, CXCL10, CD40LG,
PDCL, CMA1, MS4A3, CLTA, IL7R, CD63, LRFN1, CCR1, FANK1, ELP2, CYSLTR2, LTA, PHF11, MMP9, SFTPD, DERL1, LRFN2, CXCL1, MYD88, CISH, IFNGR2, CCL20, ALB, IDO1, IL17RC,
SOCS5, IL31, IL18, CCR6, PTAFR, CCL14, DPP10, MPO, PTPRN2, LAT, SPRED1, CCR7, TPT1, CCR2, MINDY3, NFATC2, CLCA1, SYNE2, TLR3, TRPA1, ITGAL, IL2RA, TAC1, SIGLEC8, ARRB2,
MFNG, SELP, SELE, STAT3, IL13RA1, KNG1, EBI3, TACR1, YBX2, INPP4A, PDE4B, NDST1, DDX39B, XCL1, GZMK, IRF4, YTHDC1, SMAD7, CYSLTR1, ADH5, CCL8, IFNGR1, TIMD4, IL9, SPRY1,
PTPRE, CCL18, NTF3, CCL4, KPNA4, TNC, FGFBP2, HHAT, GIMAP4, NPS, SERPINB11, IL17A, TNFRSF18, MRC1, CXCL8, P3H2, EDN1, IL27RA, KCNN4, EOMES, NGFR, NFKBIA, NFAT5, IFNG, TLR10,
SHE, CRTAM, ABR, LTB4R, JAK2, LPAR2, CXCL9, ALOX5AP, PPARG, CX3CL1, IL2RB, CXCL5, NTF4, LARS1, FN1, F2RL1, GZMA, IFI6, ARG2, RELA, MAS1, KPNA3, FCAR, LTB, CXCR3,
NCF4, AKT1, RETNLB, IL2, CD1C, FCGR2B, RHOA, C5, CD44, AOAH, PCDH1, PLA2G4C, SLC7A1, ADRB2, ACTB, NVL, TIMP1, SMAD2, RIPK2, MYLK, IL10RA, CD34, IFNA5, CHML, RFX1,
BATF3, CDIP1, CD83, TRIM46, LMTK2, IL22, HIVEP2, IFNL1, NOS1, IL12B, ADAM8, ALOX5, IL1R2, ACTG1, MIR187, SYNPO2, SPI1, SELPLG, PGAP3, LOXL1, IL3, BTK, HRH4, LCK, MID1,
CX3CR1, ICAM3, NFIL3, PPP1R14A, PF4, INPP5D, CCL7, CCL27, STAT1, SMAD3, FBXO8, LFNG, HNMT, LYN, CD19, VIPR1, TNFSF8, SELENOS, TAC4, CPA3, LBP, TXK, NPW, PRF1, NAT2,
NOD2, NFKBIL1, PPBP, JUN, ICAM4, F2, LY96, UNC119, CXCR2, AICDA, CD209, SNX9, LTC4S, CXCL2, NOX3, LILRB1, CCL21, LAG3, GPR68, PDE7B, ITGB2, PLAC1, DECR1, SLC11A1, STAT4,
TNFSF13, DOCK1, IL1RN, SERPINE1, NOS3, IRF3, PTGER4, ITGAE, ARRB1, PFDN4, PARP14, IL7, SOD2, CLEC7A, TRPV1, UBA52, LRPAP1, SPINK5, CD226, DLL4, CD48, RETN, CKLF, KCNIP4, TJP1,
SLC7A7, CEACAM8, STIM1, CLC, JAK3, PTGER3, ZBTB32, TLR6, FER, VIPR2, TNFSF9, ITGAD, USO1
